Hypertrophy Model
Homo sapiens, miEAA, miRPathDB WikiPathways mature

microRNAs (11):
- hsa-miR-125a-5p
- hsa-miR-663a
- hsa-miR-429
- hsa-miR-200b-3p
- hsa-miR-205-5p
- hsa-miR-200c-3p
- hsa-miR-494-3p
- hsa-miR-141-3p
- hsa-miR-30a-3p
- hsa-miR-29b-3p
- hsa-miR-145-5p
